# MAPK signaling pathway

Organism: Rattus norvegicus
Source: PTMsigDB
Category: WikiPathways pathway sites

Proteins with sites that go up (9):
- P28482: T185 up; Y187 up
- P05412: S73 up; S63 up
- Q02750: S222 up; S218 up
- O14920: S181 up; S177 up
- P36507: S226 up; S222 up
- P27361: T202 up; Y204 up
- P61224: S179 up
- P19419: S389 up; S383 up; S324 up
- O15111: T23 up
